Organism: Schizosaccharomyces pombe
Source: PomBase single-locus phenotype annotations

Genes whose perturbation gives this phenotype (106):
- sxa2 (serine carboxypeptidase Sxa2): sxa2-563 (partial_amino_acid_deletion, Not assayed or wild type, microscopy) PMID:1549128
- SPOM_SPAP27G11.12 (uncharacterized protein): hid3delta (deletion, microscopy) PMID:28410370
- qng1 (protein qng1): qng1delta (deletion, microscopy) PMID:28410370
- gls2 (glucan 1,3-alpha-glucosidase Gls2): gls2delta (deletion, microscopy) PMID:28410370
- tps2 (trehalose-phosphate synthase Tps2): tps2delta (deletion, microscopy) PMID:28410370
- pdr16 (sec14 family protein): pdr16delta (deletion, microscopy) PMID:28410370
- SPOM_SPCC126.12 (NGG1 interacting factor 3 family protein): SPCC126.12delta (deletion, microscopy) PMID:28410370
- pnc1 (nicotinamidase Pnc1): pnc1delta (deletion, microscopy) PMID:28410370
- SPOM_SPCC777.12C (ER stress response thioredoxin family membrane disulfide oxidoreductase): SPCC777.12cdelta (deletion, microscopy) PMID:28410370
- mug94 (protein mug94): mug94delta (deletion, microscopy) PMID:28410370
- fap1 (L-pipecolate oxidase): fap1delta (deletion, microscopy) PMID:28410370
- SPOM_SPBC1683.04 (glycosyl hydrolase family 3): ghf3delta (deletion, microscopy) PMID:28410370
- car2 (ornithine transaminase Car2): car2delta (deletion, microscopy) PMID:28410370
- rga2 (putative Rho-type GTPase-activating protein Rga2): rga2delta (deletion, microscopy) PMID:28410370
- ppk30 (Ark1/Prk1 family protein kinase Ppk30): ppk30delta (deletion, microscopy) PMID:28410370
- mnr2 (vacuolar CorA family magnesium ion transmembrane transporter Mnr2): mnr2delta (deletion, microscopy) PMID:28410370
- nud3 (nuclear movement protein nudc): nud3delta (deletion, microscopy) PMID:28410370
- tsc1 (Rheb GAP, hamartin Tsc1): tsc1delta (deletion, microscopy) PMID:28410370
- fnp1 (folliculin complex subunit fnp1): fnp1delta (deletion, microscopy) PMID:28410370
- alp16 (gamma tubulin complex GCP6 subunit Alp16): alp16delta (deletion, microscopy) PMID:28410370
- nde1 (NADH dehydrogenase): nde1delta (deletion, microscopy) PMID:28410370
- rcf2 (cytochrome c oxidase subunit Rcf2): rcf2delta (deletion, microscopy) PMID:28410370
- mrpl39 (mitochondrial ribosomal protein subunit bL33m): mrpl39delta (deletion, microscopy) PMID:28410370
- SPOM_SPBC16G5.17 (transcription factor): SPBC16G5.17delta (deletion, microscopy) PMID:28410370
- clr3 (class 2 histone deacetylase Clr3): clr3delta (deletion, microscopy) PMID:28410370
- lsg1 (Lsk1 complex gamma subunit lsg1): lsg1delta (deletion, microscopy) PMID:28410370
- SPOM_SPAC29E6.07 (uncharacterized protein): SPAC29E6.07delta (deletion, microscopy) PMID:28410370
- ips1 (GIDA family tRNA uridine 5-carboxymethylaminomethyl modification enzyme): ips1delta (deletion, microscopy) PMID:28410370
- plg7 (1-alkyl-2-acetylglycerophosphocholine esterase): plg7delta (deletion, microscopy) PMID:28410370
- tcb2 (tricalbin, C2 domain protein (phospholipid binding) ER-plasma membrane tethering protein Tcb2): tcb2delta (deletion, microscopy) PMID:28410370
- kex1 (serine carboxypeptidase): kex1delta (deletion, microscopy) PMID:28410370
- SPOM_SPAC22A12.17C (dehydrogenase): SPAC22A12.17cdelta (deletion, microscopy) PMID:28410370
- SPOM_SPBC2A9.03 (WD repeat-containing protein): SPBC2A9.03delta (deletion, microscopy) PMID:28410370
- utr4 (methionine salvage haloacid dehalogenase-like hydrolase): utr4delta (deletion, microscopy) PMID:28410370
- SPOM_SPAC5H10.10 (NADPH dehydrogenase): SPAC5H10.10delta (deletion, microscopy) PMID:28410370
- gcn20 (AAA family ATPase Gcn20): gcn20delta (deletion, microscopy) PMID:28410370
- gap1 (GTPase-activating protein Gap1): gap1delta (deletion, microscopy) PMID:1883874
- rga5 (Rho-type GTPase-activating protein Rga5): rga5delta (deletion, microscopy) PMID:28410370
- gid10 (Vid24 family protein): gid10delta (deletion, microscopy) PMID:28410370
- SPOM_SPAC6C3.03C (uncharacterized protein): SPAC6C3.03cdelta (deletion, microscopy) PMID:28410370
- laf1 (clr6 L-associated factor 1 Laf1): laf1delta (deletion, microscopy) PMID:28410370
- wos2 (p23 chaperone protein wos2): wos2delta (deletion, microscopy) PMID:28410370
- ppk26 (PAN complex subunit Ppk26): pan302delta (deletion, microscopy) PMID:28410370
- vid27 (WD repeat protein, Vid27 family, conserved in fungi and plants): vid27delta (deletion, microscopy) PMID:28410370
- ofd1 (2-oxoglutarate and Fe(2+) dioxygenase domain-containing protein 1): ofd1delta (deletion, microscopy) PMID:28410370
- SPOM_SPBC18H10.05 (WD repeat-containing protein): SPBC18H10.05delta (deletion, microscopy) PMID:28410370
- mus81 (Holliday junction resolvase subunit Mus81): mus81delta (deletion, microscopy) PMID:28410370
- stt4 (1-phosphatidylinositol 4-kinase Stt4): stt4delta (deletion, microscopy) PMID:28410370
- oac1 (anion transporter): oac1delta (deletion, microscopy) PMID:28410370
- eta2 (RNA polymerase I termination factor, Myb family Eta2): eta2delta (deletion, microscopy) PMID:28410370
- sxa1 (aspartic protease Sxa1): sxa1-454 (unknown, Not assayed or wild type, microscopy) PMID:1549128
- avl9 (LAlv9 family protein): avl9delta (deletion, microscopy) PMID:28410370
- SPOM_SPAC1B3.01C (uracil phosphoribosyltransferase): SPAC1B3.01cdelta (deletion, microscopy) PMID:28410370
- sdh6 (succinate dehydrogenase assembly factor 1): sdh6delta (deletion, microscopy) PMID:28410370
- fsh2 (serine hydrolase-like protein): fsh2delta (deletion, microscopy) PMID:28410370
- qcr2 (ubiquinol-cytochrome-c reductase complex core protein Qcr2): qcr2delta (deletion, microscopy) PMID:28410370
- SPOM_SPBC16G5.07C (prohibitin): sto1delta (deletion, microscopy) PMID:28410370
- cwf12 (protein Cwf12): cwf12delta (deletion, microscopy) PMID:28410370
- cpn1 (caprin): cpn1delta (deletion, microscopy) PMID:28410370
- SPOM_SPBC1683.02 (adenine/adenosine deaminase family protein): dea3delta (deletion, microscopy) PMID:28410370
- pet127 (RNA metabolism pathway protein Pet127): pet127delta (deletion, microscopy) PMID:28410370
- cwf11 (protein Cwf11): cwf11delta (deletion, microscopy) PMID:28410370
- SPOM_SPBC17G9.12C (hydrolase): SPBC17G9.12cdelta (deletion, microscopy) PMID:28410370
- SPOM_SPBC8E4.05C (fumarate lyase): SPBC8E4.05cdelta (deletion, microscopy) PMID:28410370
- uvi31 (cysteine-rich palmitoylated domain-containing protein): uvi31delta (deletion, microscopy) PMID:28410370
- rpa12 (DNA-directed RNA polymerase I core subunit Rpa12): rpa12delta (deletion, microscopy) PMID:28410370
- ssd2 (succinate-semialdehyde dehydrogenase): ssd2delta (deletion, microscopy) PMID:28410370
- SPOM_SPBC20F10.03 (uncharacterized protein): SPBC20F10.03delta (deletion, microscopy) PMID:28410370
- swi6 (heterochromatin (HP1) family chromodomain protein Swi6): swi6delta (deletion, microscopy) PMID:28410370
- SPOM_SPAPB2B4.07 (ubiquitin UBTD1 family protein): SPAPB2B4.07delta (deletion, microscopy) PMID:28410370
- SPOM_SPCC23B6.02C (ribosome large subunit export factor): ecm1delta (deletion, microscopy) PMID:28410370
- mug115 (protein mug115): mug115delta (deletion, microscopy) PMID:28410370
- mug117 (protein mug117): mug117delta (deletion, microscopy) PMID:28410370
- ago1 (argonaute): ago1delta (deletion, microscopy) PMID:28410370
- alr1 (alanine racemase Alr1): alr1delta (deletion, microscopy) PMID:28410370
- SPOM_SPAC23H3.11C (glucosidase): max1delta (deletion, microscopy) PMID:28410370
- rbm17 (G-patch type RNA-binding protein): rbm17delta (deletion, microscopy) PMID:28410370
- dss4 (guanyl-nucleotide exchange factor): dss4delta (deletion, microscopy) PMID:28410370
- SPOM_SPBC1773.03C (aminotransferase): SPBC1773.03cdelta (deletion, microscopy) PMID:28410370
- SPOM_SPBC1271.07C (N-acetyltransferase): SPBC1271.07cdelta (deletion, microscopy) PMID:28410370
- map4 (agglutination protein Map4): map4delta (deletion, microscopy) PMID:16857197
- SPOM_SPAC20G8.02 (DDHD family phospholipase): SPAC20G8.02delta (deletion, microscopy) PMID:28410370
- ted1 (phosphoprotein phosphatase): ted1delta (deletion, microscopy) PMID:28410370
- SPOM_SPAC11D3.01C (Con-6 family protein): SPAC11D3.01cdelta (deletion, microscopy) PMID:28410370
- rip1 (ubiquinol--cytochrome-c reductase catalytic subunit Rip1): rip1delta (deletion, microscopy) PMID:28410370
- htr12 (serine protease): htr12delta (deletion, microscopy) PMID:28410370
- ssm4 (dynactin microtubule-binding subunit, p150-Glued Ssm4): ssm4delta (deletion, microscopy) PMID:28410370
- snx41 (sorting nexin Snx41): snx41delta (deletion, microscopy) PMID:28410370
- gef1 (RhoGEF for Cdc42 (Gef1)): gef1delta (deletion, microscopy) PMID:28410370
- ypt7 (GTPase Ypt7): ypt7delta (deletion, microscopy) PMID:28410370
- SPOM_SPCC613.01 (transporter): SPCC613.01delta (deletion, microscopy) PMID:28410370
- ncs1 (calcium-binding protein): ncs1delta (deletion, microscopy) PMID:28410370
- prt1 (transcription factor): prt1delta (deletion, microscopy) PMID:28410370
- ppk14 (serine/threonine protein kinase Ppk14): ppk14delta (deletion, microscopy) PMID:28410370
- SPOM_SPBC11C11.06C (uncharacterized protein): mom14delta (deletion, microscopy) PMID:28410370
- SPOM_SPBP4H10.16C (phosphatase activator): SPBP4H10.16cdelta (deletion, microscopy) PMID:28410370
- SPOM_SPBPB2B2.07C (uncharacterized protein): SPBPB2B2.07cdelta (deletion, microscopy) PMID:28410370
- nfu1 (NifU-like protein nfu1): nfu1delta (deletion, microscopy) PMID:28410370
- SPOM_SPAC458.02C (mRNP complex protein): SPAC458.02cdelta (deletion, microscopy) PMID:28410370
- ldb1 (LIM domain binding protein): ldb1delta (deletion, microscopy) PMID:28410370
- pha2 (prephenate dehydratase Pha2): pha2delta (deletion, microscopy) PMID:28410370
- hem2 (porphobilinogen synthase Hem2): hem2delta (deletion, microscopy) PMID:28410370
- rqt4 (transcription coactivator Rqt4): rqt4delta (deletion, microscopy) PMID:28410370
- ras1 (GTPase Ras1): ras1-val17 (amino_acid_mutation, Not assayed or wild type, microscopy) PMID:2107403; ras1-Q66L (amino_acid_mutation, Not assayed or wild type, microscopy) PMID:2107403
- ptn1 (phosphatidylinositol-3,4,5-trisphosphate3-phosphatase Ptn1): ptn1delta (deletion, microscopy) PMID:28410370
- med13 (mediator complex subunit Med13): med13delta (deletion, microscopy) PMID:28410370

Phenotype: shmoo with long tip
A cell morphology phenotype in which a cell forms a mating projection with a longer tip than normal.
Identifier: FYPO:0000022
Synonyms: cell morphology, shmoos with long tips; conjugation tube with long tip; long, straight shmoos; mating projection with long tip; straight and long shmoos
Parent terms: is a abnormal shmoo morphology
